regulated exocytosis
Homo sapiens, Harmonizome dataset GO Biological Process Annotations 2025

Link: http://amigo.geneontology.org/amigo/term/GO:0045055
Set type: biological process
Association: gene-biological process associations from curated gene annotations
Measurement: association by literature curation

Genes (45):
SNAPIN CPLX3 RIMS1 LYN RAB31 CDK5 STX1A TMEM79 SYNGR2 DNAJC5 PPP3CB PLEK SYT10 SNAP25 CRHBP SCIN RAB43 RAB11FIP1 CLTRN RAB11FIP5 SNCA RAB11FIP2 VAMP2 SYNGR3 MYH9
TMED10 PCLO RAB10 SYNGR1 RAB3A TPH1 RAB26 RIMS2 OTOF CPLX1 VAMP7 SDF4 STXBP1 CPLX2 CPLX4 STEAP2 PIP5K1C ABCC4 ABCA12 RIMS3
